Organism: Homo sapiens
Source: Probes & Drugs

Targets (9):
- CASP1 (caspase 1): biochemical pActivity 4.5
- CYP1A2 (cytochrome P450 family 1 subfamily A member 2): biochemical pActivity 5.7
- CYP2C19 (cytochrome P450 family 2 subfamily C member 19): biochemical pActivity 5.4
- CYP2C9 (cytochrome P450 family 2 subfamily C member 9): biochemical pActivity 4.85
- CYP2D6 (cytochrome P450 family 2 subfamily D member 6 (gene/pseudogene)): biochemical pActivity 4.95
- CYP3A4 (cytochrome P450 family 3 subfamily A member 4): biochemical pActivity 4.8
- GAA (alpha glucosidase): biochemical pActivity 4.3
- RORC (RAR related orphan receptor C): biochemical pActivity 4.45
- TP53 (tumor protein p53): biochemical pActivity 4.5

Compound: PD232242
